Gene set: 5 vs 4
Species: Homo sapiens
Database: Enrichr library Enrichr Users Contributed Lists 2020
Set type: gene lists contributed by users
Resource: https://maayanlab.cloud/Enrichr

Up-regulated or higher (467):
ABCC4, ABR, ACAP1, ADAP1, ADGRE1, ADGRG5, AGAP2, AHSA1, AIF1, AIM2, AK4, AK4P3, ALDH18A1, ALDOA, ALG8, ANKLE1, AP5B1, APOBEC1, APOL6, APRT, ARHGAP15, ARHGAP4, ARHGAP9, ARHGDIB, ARHGEF10L,
ARL11, ARRB2, ASF1B, ASS1, ATP13A1, ATP1A3, ATP8B2, AURKB, AVPR2, AXL, B2M, BAK1, BARD1, BATF2, BAX, BIN2, BLVRB, BRCA1, BRIP1, BSN, BST1, BST2, BUB1B, C1QA, C1QB,
C1QC, C1RL, C3, C3AR1, C8orf44-SGK3, CALR, CAMTA2, CAPG, CARD9, CASP3, CCL8, CCNB1, CCNE1, CCNF, CCR2, CCR5, CD180, CD244, CD28, CD300LB, CD300LD, CD48, CD68, CD72, CD74,
CDC20B, CDC45, CDC6, CDC7, CDCA2, CDCA3, CDCA5, CDCA8, CDH24, CDK1, CDT1, CEACAM19, CENPE, CENPH, CENPI, CENPK, CERKL, CHL1, CHRFAM7A, CHRNA7, CHTF18, CIITA, CLCN7, CLEC12A, CLNK,
CLSPN, CMTM3, CMTM7, CNDP2, COL1A1, COL1A2, COL3A1, CORO7, COTL1, CPAP, CPZ, CRELD2, CSF1R, CST7, CTRL, CTSB, CTSC, CTSS, CTSW, CTSZ, CX3CR1, CXCL12, CYBB, CYP7B1, DCK,
DEPDC1B, DEXI, DISC1, DLGAP5, DNA2, DNAJB1, DNASE1L3, DOCK11, DOCK2, DOK2, DSE, DTL, E2F8, EDEM1, EHBP1L1, ELDR, EMP3, ENO1, EOMES, EPSTI1, ERCC6L, ERP29, ESPL1, ESYT1, ETHE1,
EXO1, FAM111A, FANCA, FANCD2, FANCG, FCHO1, FCRL6, FERMT3, FGD2, FGL2, FLNB, FOXM1, FXYD5, GALNS, GALNT7, GAPDH, GAPT, GATM, GBGT1, GBP4, GBP7, GDF3, GGT5, GINS1, GMNN,
GNA15, GPR15, GPR171, GPR174, GPR18, GPR65, GPSM3, GRAP2, GRK2, GRN, GTPBP2, GUCA1A, GUCA1ANB-GUCA1A, GUSB, GZMA, HEATR5A, HEXB, HIC1, HPS1, HPSE, HSP90AB1, HSP90AB3P, HSPA1A, HSPA1B, HSPE1,
HSPH1, HVCN1, IDNK, IDO1, IFI30, IGHM, IKZF3, IL12RB1, IL18BP, IL21R, IL2RB, IL2RG, IL3RA, INCENP, INPP5J, INSRR, IQGAP3, IRF1, IRF8, ITGA4, ITGAL, ITGB2, ITGB7, KCNAB2, KCND1,
KCNN4, KIF11, KIF18B, KIF21B, KIF2C, KIFC1, KLRC1, KLRC4, KLRG1, KNTC1, KRT18, KRT8, KYNU, LAIR1, LAIR2, LAP3, LAPTM5, LAT2, LAX1, LGALS1, LGALS3, LGMN, LIG1, LPXN, LST1,
LY6D, LY6E, LY86, LY9, LYL1, MAG, MAP3K14, MAP4K1, MCIDAS, MCM2, MCM3, MCM5, MCM6, MELK, MFSD12, MIF, MMS22L, MPEG1, MS4A14, MTHFD2, MTHFR, MXD3, MYBL2, MYO1F, MYO1G,
NAAA, NAGPA, NCAPG, NCAPG2, NCKAP1L, NCR1, NDC80, NFATC2, NKG7, NLRC4, NMRAL1, NNMT, NOD1, NRP2, NRROS, NSL1, NUP210L, OCSTAMP, OSBPL3, P2RY14, P2RY6, PADI2, PARP11, PARP3, PARVG,
PDCD1LG2, PDE6H, PDIA4, PERM1, PFKL, PFN1, PGAM1, PGAM4, PGK1, PIDD1, PIK3CD, PITPNM1, PKM, PLA2G3, PLA2G4A, PLA2G4C, PLAU, PLBD1, PLCG2, PLCL2, PLD4, PLEKHN1, PLEKHO1, PLOD1, PLOD3,
PMF1, PMF1-BGLAP, POLA2, POLE, POLQ, PPARGC1B, PPT2, PREX1, PRF1, PRIM1, PRKCB, PROCR, PSAP, PSMB8, PSMB9, PSME1, PTPN7, PTPRCAP, PTPRO, PVRIG, PYCARD, RAB3IL1, RAB7B, RACGAP1, RAD51,
RAD54B, RASA3, RASAL3, RASGEF1C, RASGRP1, RASSF4, RBL1, RFC2, RFTN1, RGS14, RINL, RIPK3, RMDN3, RMI2, RNPEP, RRM2, SAA4, SACK1D, SACK1F, SAMD1, SAMD3, SAMHD1, SASH3, SCIMP, SCPEP1,
SDC3, SDF2L1, SERPING1, SFRP1, SGK3, SH2D1A, SH2D2A, SH3BGRL3, SH3BP1, SIGLEC1, SIGLEC24P, SIGLECL1, SIRPA, SKAP1, SLAMF6, SLAMF7, SLAMF8, SLAMF9, SLC12A9, SLC25A45, SLC26A6, SLC29A3, SLC35C1, SLC35F6, SLC36A1,
SLC37A2, SLC38A12, SLC6A19, SLC7A8, SLC8A1, SLC8B1, SLCO4A1, SPAG5, SPDL1, SPN, SPRR1A, SSC5D, STAC2, STAT1, STIL, STX2, SUSD3, TACC3, TAP2, TBC1D10C, TBC1D9, TBX21, TCF19, TEC, TEP1,
TGFBI, TICAM2, TICRR, TIFAB, TIMELESS, TIPE2, TLR1, TLR9, TMCO4, TMED3, TMEM106A, TMEM229B, TMEM51, TMEM86A, TNFRSF14, TNFSF10, TPI1, TPX2, TRAF3IP3, TRAIP, TRB, TRBC1, TRBC2, TRIM14, TRIM69,
TRIP13, TRPS1, TVP23A, TWF2, UHRF1, ULBP1, ULBP2, ULBP3, UNC93B1, UNG, WAS, XCL1, XCL2, ZAP70, ZC3H12D, ZMYND15, ZWILCH
